Organism: Arabidopsis thaliana
Source: Plant Cistrome DAP-seq (O'Malley et al. 2016)
Assay: DAP-seq on PCR-amplified, unmethylated leaf genomic DNA
Peaks: 1062
Target rule: peak summit from 1,000 bp upstream to 200 bp downstream of the gene start

Genes with a peak near their start (380):
AAC1 ACP2 ACR3 ADG1 AGD6 AGL34 AHL18 AKR4C8 AT1G04171 AT1G04425 AT1G04880 AT1G05450 AT1G05575 AT1G05660 AT1G07190 AT1G07860 AT1G11360 AT1G13530 AT1G14260 AT1G15850 AT1G15860 AT1G16000 AT1G19190 AT1G20816 AT1G22960
AT1G23710 AT1G23780 AT1G23980 AT1G26490 AT1G26500 AT1G27550 AT1G28160 AT1G28500 AT1G32730 AT1G43770 AT1G53400 AT1G53935 AT1G54215 AT1G54410 AT1G54420 AT1G56460 AT1G59535 AT1G60070 AT1G61780 AT1G66080 AT1G66090 AT1G68526 AT1G72175 AT1G73090 AT1G73602
AT1G74630 AT1G75370 AT1G76670 AT1G76910 AT1G77280 AT1G77620 AT1G77885 AT1G78470 AT1G78930 AT1G80440 AT2G01023 AT2G01250 AT2G02026 AT2G03250 AT2G04800 AT2G04810 AT2G05920 AT2G07687 AT2G08986 AT2G10970 AT2G14520 AT2G14710 AT2G15560 AT2G17020 AT2G17030
AT2G17990 AT2G18876 AT2G19220 AT2G19680 AT2G21430 AT2G28870 AT2G30150 AT2G31820 AT2G34186 AT2G34190 AT2G35290 AT2G36560 AT2G37130 AT2G37610 AT2G37750 AT2G38365 AT2G38480 AT2G39490 AT2G39500 AT2G39650 AT2G39865 AT2G39870 AT2G40520 AT2G40650 AT2G40660
AT2G42900 AT2G43440 AT2G44230 AT2G44530 AT2G45780 AT2G46600 AT2G47640 AT3G02860 AT3G05610 AT3G07760 AT3G09680 AT3G12775 AT3G13880 AT3G14430 AT3G14431 AT3G15830 AT3G15860 AT3G16310 AT3G16750 AT3G16760 AT3G17230 AT3G21770 AT3G22421 AT3G23450 AT3G24230
AT3G24840 AT3G26085 AT3G26750 AT3G26950 AT3G28200 AT3G28310 AT3G32036 AT3G41979 AT3G42140 AT3G44450 AT3G44700 AT3G45220 AT3G45580 AT3G45670 AT3G45880 AT3G46360 AT3G46720 AT3G48410 AT3G48420 AT3G51230 AT3G51350 AT3G51370 AT3G51440 AT3G51660 AT3G52800
AT3G59470 AT3G59740 AT3G62400 AT3G62710 AT4G03480 AT4G05220 AT4G05230 AT4G05460 AT4G07390 AT4G08510 AT4G10010 AT4G10600 AT4G11175 AT4G13690 AT4G13790 AT4G14805 AT4G14810 AT4G14815 AT4G16470 AT4G16765 AT4G19250 AT4G22635 AT4G23090 AT4G23500 AT4G23515
AT4G23820 AT4G23840 AT4G26370 AT4G26375 AT4G28260 AT4G29260 AT4G29950 AT4G35510 AT4G37445 AT4G37710 AT4G39520 AT4G39970 AT5G03500 AT5G04690 AT5G05800 AT5G05965 AT5G05985 AT5G07030 AT5G07170 AT5G07322 AT5G10340 AT5G11000 AT5G11225 AT5G12280 AT5G12950
AT5G19060 AT5G19110 AT5G19120 AT5G19270 AT5G22050 AT5G22608 AT5G22670 AT5G24610 AT5G25080 AT5G26600 AT5G28320 AT5G34780 AT5G35430 AT5G35950 AT5G37130 AT5G37351 AT5G39200 AT5G40790 AT5G41580 AT5G41850 AT5G41860 AT5G42660 AT5G44150 AT5G45760 AT5G46595
AT5G47310 AT5G48560 AT5G50910 AT5G52430 AT5G53740 AT5G54062 AT5G54100 AT5G55660 AT5G56370 AT5G57535 AT5G60310 AT5G60760 AT5G61610 AT5G64540 AT5G64541 AT5G65400 AT5G66010 AT5G66260 AT5G66607 AT5G66650 ATCS ATL43 ATOBGM ATSAC1B BASL
BGAL11 BIG BTI2 CAM5 CAND1 CBP60G CDC27a CDT1B CINV2 CIPK18 CLV1 CNGC7 COX10 CPK31 CPL5 CRCK2 CRK24 CRK3 CSY1 CYP38 CYP71B8 CYP721A1 CYP81K2 CYP97B3 DAN1
DAR7 DFD DMP7 E2F3 ECHIA EDL2 EMB1006 EMB3129 ERD2 ERF104 ERF13 ESP EXPA10 EXPB3 EXT13 F3H FAMT FLDH FRB1 GAS41 GATA16 GLIP2 GLX2-1 GRF12 GXM3
HAC2 HMG1 HSP23.6-MITO ICK1 IGPD INT4 IPT9 JAZ6 KAPP KCS18 LARP1b LYM3 MAG2 MAP1B MEF22 MIOX1 MIR171c MIR2111b MIR390a MIR393b MIR774a MIR849 MIR859 MRH1 MRN1
MYB3 MYB39 MYB70 MYB85 NAK NFU4 NFU5 NRPB9A OPT6 ORC5 PAG1 PEPR1 PIN3 PIP1A PLC5 PMM PRA1.A1 PTAC14 PUX4 QWRF7 RAC3 RHD3 RIN4 RKD1 ROPGEF1
RPS28 RR3 RSH3 scpl10 SCPL15 SDG2 SDG4 SEN1 SHA sks4 SLK1 SNRK2.10 SULTR3;1 TBL6 TBL7 TET14 TGA6 TL29 TRX5 UCC1 UF3GT UGE3 UMAMIT28 VIM1 VIM2
XRN4 XT1 XTH12 YY1 ZPR1

Regulon: MYB105 binding targets
Family: MYB
Product: myb domain protein 105
GEO sample: GSM1925418
